GO term: epoxide metabolic process
Species: Rattus norvegicus
Database: Gene Ontology annotations
Description: The chemical reactions and pathways involving epoxides, compounds in which an oxygen atom is directly attached to two adjacent or non-adjacent carbon atoms of a carbon chain or ring system; thus cyclic ethers.
Identifier: GO:0097176
Synonyms: epoxide metabolism
Parent terms: is a metabolic process
Child terms with annotated genes: leukotriene A4 metabolic process (2)
Aspect: biological process
Evidence codes: IBA biological aspect of ancestor; IDA direct assay; IEA electronic annotation; ISO sequence orthology

Genes annotated directly (3):
- Ephx1 (epoxide hydrolase 1): involved in, IDA PMID:9854022; IBA; ISO
- Ephx2 (epoxide hydrolase 2): involved in, IDA PMID:21217101; IEA; ISO
- Ephx3 (epoxide hydrolase 3): involved in, IEA; ISO

Further genes annotated to more specific terms (2):
- Alox12 (arachidonate 12-lipoxygenase, 12S type)
- Alox5 (arachidonate 5-lipoxygenase)
